Organism: Homo sapiens
Source: Harmonizome dataset HMDB Metabolites of Enzymes
Set type: metabolite
Association: protein-metabolite associations by manual literature curation
Measurement: association by literature curation

Genes (42):
PISD, PLSCR4, ATP8B3, ATP8A1, NAPEPLD, ATP10D, PLD4, CEPT1, PLA2G2E, PLA2G5, PLA2G12B, PLSCR2, PLSCR3, PLSCR1, ATP10A, ATP11C, PLA2G2D, PLA2G4B, PLD1, PEBP4, PLD2, PEMT, PLA2G4A, ATP11A, ATP8B1,
ABHD4, PLD3, SELENOI, ATP8B4, PLA2G10, ATP8A2, PLA2G3, ATP9A, PLA2G2F, ATP11B, PLSCR5, PLA2G1B, PLTP, ATP8B2, ATP10B, PEBP1, PLA2G6

Gene list: PE(18:2(9Z,12Z)/20:4(8Z,11Z,14Z,17Z))
Link: http://www.hmdb.ca/metabolites/HMDB09103
